microRNA set: GDP-D-glucose phosphorylase activity (GO:0080048)
Species: Homo sapiens
Database: miEAA, GO Annotations indirect mature

microRNAs (38):
hsa-miR-455-3p, hsa-miR-302c-5p, hsa-miR-520g-5p, hsa-miR-3689d, hsa-miR-5010-3p, hsa-miR-377-3p, hsa-miR-6880-5p, hsa-miR-122b-3p, hsa-miR-483-3p, hsa-miR-590-3p, hsa-miR-652-5p, hsa-miR-548z, hsa-miR-6832-5p, hsa-miR-548ac, hsa-miR-6516-5p, hsa-miR-548bb-3p, hsa-miR-8485, hsa-miR-4537, hsa-miR-6499-3p, hsa-miR-3130-3p, hsa-miR-7847-3p, hsa-miR-411-5p, hsa-miR-6134, hsa-miR-548h-3p, hsa-miR-6773-3p,
hsa-miR-4735-5p, hsa-miR-552-5p, hsa-miR-767-5p, hsa-miR-5186, hsa-miR-2113, hsa-miR-508-3p, hsa-miR-6086, hsa-miR-6851-5p, hsa-miR-21-3p, hsa-miR-603, hsa-miR-548d-3p, hsa-miR-377-5p, hsa-miR-4775
